Organism: Homo sapiens
Source: Probes & Drugs

Targets (6):
- HTR1A (5-hydroxytryptamine receptor 1A): biochemical pActivity 8.82; cellular pActivity 8.74
- DRD2 (dopamine receptor D2): biochemical pActivity 9.21; cellular pActivity 8.96
- HTR2A (5-hydroxytryptamine receptor 2A): biochemical pActivity 7.23
- HTR7 (5-hydroxytryptamine receptor 7): biochemical pActivity 8.57
- HTR6 (5-hydroxytryptamine receptor 6): biochemical pActivity 7.29
- HTR2B (5-hydroxytryptamine receptor 2B): biochemical pActivity 9.72

Compound: Brilaroxazine
